Gene list: HCC1143 (part 2 of 2)
Species: Homo sapiens
Database: Harmonizome dataset CCLE Cell Line Gene CNV Profiles
Description: disease: primary ductal carcinoma (Cell Line Ontology, CLO_0003630)
Set type: cell line
Association: gene-cell line associations by copy number variation of gene across cell lines
Measurement: copy number variation by microarray

High copy number, continued:
DDIT3, SRRD, MARS1, HPS4, ANKRD62P1-PARP4P3, MTFMT, RASL12, SLC51B, TPST2, CST9, C2CD4B, CST3, MYZAP, OC90, GCOM1, HHLA1, RFPL3S, RFPL3, RTCB, LOC339666, CABIN1, BPIFC, HDAC10, MAPK11, MAPK12,
PLXNB2, PRKACB, DDTL, CST4, IGDCC4, LINC00926, LIPC, CPT1B, CHKB-CPT1B, PARP16, SP140L, MIR3201, SPATA17, LINC00899, MGC15885, ADAMTS7P1, GOLGA6L10, GALNT18, NANP, SGSM3, THBD, SSTR4, CELSR1, THUMPD3-AS1, THUMPD3,
SETD5, GTSE1-DT, TTC38, PKDREJ, VARS1, TYMP, NAPB, GZF1, NXT1, KIAA1671, HPYR1, PIGN, LINC01618, RASL11B, TENM1, TRMU, GTSE1, TUBB8, SNORD16, RPL4, SNORD18A, SNORD18C, SNORD18B, INHBE, GLI1,
LINC01242, VPS13C, TTLL7, MBD6, ASPHD2, FAM182B, CDH7, CRYBB1, RAB11A, CHKB-DT, MIR30D, MIR30B, MIR4311, CHKB, SGSM1, SYCE3, KLHDC7B, LOC286094, ATP23, LINC00656, CGNL1, BCL2, ZFAT, MIR4535, VWA7,
SAPCD1, LINC00700, MAPK8IP2, CD93, IGFBP7-AS1, CCN4, NDRG1, SHISAL1, ABHD12, MIR190A, ARHGAP8, LOC145837, MIR629, TLE3, LINC00200, GSTT2B, NOL12, PDCL2, GRAMD4, CSTF2T, NMU, TOP1P2, PIWIL3, LINC00593, LINC00207,
CST8, SNAPC5, SCARNA14, SGMS1, DCTN2, DIS3L, RAB36, BCR, ZNF337, LOC643542, TAFA5, KDR, TIPIN, LOC100506844, ST3GAL1, TUBGCP6, CERK, INTS14, RTL6, DPP8, LINC00229, SNX22, PPIB, CLIC1, MPIG6B,
DDAH2, ANKRD30BP2, MSH5-SAPCD1, MSH5, SNX1, KCNQ3, SRD5A3-AS1, LOC284788, FOXA2, LINC00261, TLN2, SAMM50, MIR4764, LGALS1, PARVG, CYTH4, LACTB, RPS27L, PNPLA3, PNPLA5, MIR4511, SACK1F, RPLP1, KIF23, LOC100130899,
ELFN2, ANP32A-IT1, MIR4312, WDR37, DIP2C-AS1, MIR5699, KLF6, IDI1, IDI2-AS1, LINC01310, APH1B, IDI2, GTPBP4, CA12, CORO2B, SELENOO, EWSAT1, MIR3667HG, SPECC1L, KHDRBS3, LUZP4, RBMXL3, CDC42EP1, LGALS2, NINL,
DNAAF11, ARHGAP22, METTL15, SH3BP1, SMAD6, PDXP, LCTL, ZWILCH, C15orf61, MAP2K1, IQCH-AS1, IQCH, ASAP1-IT1, USP3-AS1, FBXL22, LARP6, THAP10, TBC1D22A, MPPED1, SULT4A1, EFCAB6, MIR659, MIR658, ANKRD54, GALR3,
TMEM71, SLA, PHF20L1

Low copy number (1348):
NAT1, IFT46, IBSP, RGN, NPAS3, BORCS5, HELLS, BAG2, ZNF451, RAB23, KIAA1586, BEND6, SPATA19, IGSF9B, MIR4697, THYN1, JAM3, ACAD8, VPS26B, NCAPD3, IDO2, ANKIB1, KRIT1, RAP2A, MBNL2,
GFRAL, AARS1, PRB2, B3GAT1, PBRM1, TAFA4, GUSBP4, HCRTR2, COL21A1, DST, ZRANB3, CCDC127, SDHA, FANCB, GLB1L3, HUS1B, HHAT, MAP3K5, MOSPD2, HCCS, VCF2, PAGE2, PAGE5, USP51, MAGEH1,
MIR4536-1, PAGE3, BMP5, SACK1B, SORCS2, GLB1L2, VCX3A, PDHA1, CA5B, INE2, SCML1, CNKSR2, PHEX-AS1, CBLL2, PHKA2-AS1, MIR23C, EIF1AX, YY2, RPS6KA3, MBTPS2, SCARNA9L, MAP7D2, ZRSR2, KLHL34, RS1,
TXLNG, RBBP7, PHKA2, CDKL5, SMPX, BEND2, MSL3, AMELX, ALAS2, PAGE2B, UBQLN2, FOXR2, KCNN3, TAFA2, PHEX, WDR75, TLR7, ATXN3L, GS1-600G8.3, FAM9C, TMSB4X, LINC01203, B3GAT1-DT, CXorf58, KLHL15,
LOC729609, ZFX-AS1, SUPT20HL2, SUPT20HL1, MIR548AX, BMX, AP1S2, GEMIN8, PRDX4, ZFX, EIF2S3, EXOC2, GRPR, CA5BP1, SAT1, S100G, LOC100128239, SCARNA23, ARX, TSR2, GNL3L, ITIH6, FGD1, WNK3, FAM120C,
TRO, PFKFB1, SNORA11, MAGED2, RIBC1, MIRLET7F2, MIR98, HSD17B10, HUWE1, SMC1A, MTRNR2L10, KLF8, RRAGB, UQCRBP1, SYT14, CLIC6, GBE1, LINC00102, CD99, CD99P1, MAGEB2, MAGEB3, MAGEB1, MAGEB4, EEF1DP3,
TRAPPC2, RAB9A, TCEANC, EGFL6, CHST6, SSX5, SSX3, SYAP1, BCLAF3, SCML2, APOO, DDX53, SMS, GLRA2, PPP4R3C, RAI2, CLTRN, MIR4768, VEGFD, MAGEB6, PTCHD1, ACE2, VENTXP1, ASB11, FTSJ1,
EBP, PORCN, MAGED1, SSX7, GSPT2, SPANXN5, XAGE5, APEX2, TSPYL2, SSX8P, GPR173, XAGE3, SPIN3, GRID2, LINC00160, ZBED1, DHRSX, ASMT, AKAP17A, ASMTL, P2RY8, IL3RA, CSF2RA, MIR3690, CRLF2,
ASMTL-AS1, SLC25A6, CCZ1B, TASL, GK, PPEF1, RRAGA, OFD1, HMGCLL1, COMMD10, FAM47C, SLC38A5, UXT, ZNF182, UXT-AS1, RUNX1, DCAF8L1, NHS, CTPS2, REPS2, MAGEB18, MAGEB10, PIGA, FAAH2, WDR13,
TBC1D25, RBM3, KDM5C, POLA1, SNAPC3, NTN1, SCARNA8, VCX3B, SHOX, LOC642236, RPS6, PLIN2, FZD2, FTHL17, TAB3, NR0B1, DYNLT3, XK, CYBB, CFAP47, H2AP, MAGEB16, CXXC1P1, MIR502, GAGE5,
GAGE4, GAGE13, GAGE8, MIR188, MIR501, FOXP3, PPP1R3F, MIR532, GAGE7, MIR362, GAGE12I, GAGE12J, GAGE12F, CCNB3, GAGE2D, GAGE2E, GAGE2A, GAGE2B, GAGE2C, MIR500A, MIR500B, MIR660, GAGE12C, GAGE1, GAGE6,
CCDC22, NUDT11, GAGE12H, GAGE12B, GAGE12D, GAGE12E, GAGE12G, CACNA1F, BMP15, PPP1R2C, SYP, GPKOW, WDR45, PLP2, PQBP1, PRICKLE3, TIMM17B, ERAS, PIM2, SLC35A2, PCSK1N, GATA1, MAGIX, GLOD5, WAS,
SUV39H1, IQSEC2, FAM9A, FAM9B, HAUS6, LINC01098, GTPBP6, PLCXD1, LINC00685, PPP2R3B, MIR3152, MPC1L, MED14, ATP6AP2, CXorf38, DDX3X, FAM47B, NYX, PRRG1, CER1, GPR34, MIR4770, SSX1, DCAF8L2, LOC100288814,
DGKK, AKAP4, NUDT10, USP27X-DT, USP27X, PRAF2, HDAC6, TFE3, CCDC120, GRIPAP1, KCND1, OTUD5, LOC100132831, USP9X, CDK12, LINC01426, CDCA7L, DENND4C, PRIM2, ARHGEF28, OTC, RPGR, MID1IP1, GPR82, ZNF81,
PDK3, GPM6B, FUNDC1, MAOB, MAOA, NDP, PAGE1, PAGE4, MOXD1, ARSH, LINC01235, ACER2, RALGPS1, CACNB1, RPL19, STAC2, ARL5C, MED1, MPDZ, PKLR, HCN3, PSIP1, MIR651, CCT6A3P, FOXD4,
FEM1A, ZDHHC21, YWHAEP1, FBXO47, LRRC37A11P, SNORA22, CCT6A2P, GPR179, MRPL45, ABLIM2, INSL4, TMEM47, MIR548F5, ACOT9, ASB9, LOC389906, MXRA5, LINC01546, ARSL, ARSD, RLN2, SPMAP1, MIR4727, SNORA21, CWC25,
PIP4K2B, PSMB3, PLXDC1, TMEM225B, ZSCAN25, ZNF655, ZKSCAN5, ZNF394, ZBED8L, MIR4726, MIR4734, PCGF2, MLLT6, CISD3, FAM47A, TMEM130, MIR3609, GUSB, VKORC1L1, FBXL20, RABGAP1L, GPR143, ZNF680, LOC641746, ZNF117,
ZNF107, ZNF273, ERV3-1, FZD1, ARPC1B, PDAP1, PTCD1, BUD31, CYP51A1, MYH16, LOC100131347, LASP1NB, LINC00174, LOC389705, EPOP, SOCS7, LOC493754, TTC39B, OCM2, LANCL3, SH3KBP1, PHF8, RPL23, LINC00583, SMURF1,
ATP5MF, NPTX2, CYP3A5, CYP3A7, CYP3A7-CYP3A51P, KPNA7, ZNF789, MIR101-2, ASL, CRCP, LINC01005, SBDS, TMEM248, GTF2IRD1P1, RABGEF1, ZNF735, ZNF736, ZNF138, CCDC171, MTERF1, INSL6, CPSF4, ATP5MF-PTCD1, LRRD1, TYRP1,
SCAPER, DPY19L2P4, BRI3, TPD52L3, RANBP6, MIR4665, UHRF2, IL33, MLANA, BHLHA15, KCTD7, INTS4P2, TSPAN7, ERMP1, ADGRG2, MAP3K15, DUSP21, MIR3914-1, MIR3914-2, ZPBP2, GSDMB, ARPC1A, BET1, GNG11, ZNF727,
CD274, TFPI2, MIR4652, MIR489, MIR653, HEPACAM2, ANOS1, VCX2, GLIDR, OR2A14, OR2A25, OR2A2, OR2A12, CLDN12, AKAP9, CASD1, PEG10, SGCE, COL1A2, SRI, STEAP4, TEX47, STEAP1, BAIAP2L1, TECPR1,
BRD10, TLR8-AS1, TLR8, IKZF3, LINC01281, RIC1, CASK, PDCD1LG2, PLPP6, KRTAP9-9, NBR1, CCDC200, TMEM106A, GJC3, TRIM4, OR2AE1, ORMDL3, STAG3L4, KRTAP17-1, KRTAP16-1, GNGT1, TRRAP, PMS2P4, GATAD1, MGC16142,
PEX1, RBM48, SAMD9, SAMD9L, VPS50, FAM133B, KRT38, LOC100505782, KRT31, KRT34, SLC25A40, DBF4, STEAP2, GRM3, TMEM243, TP53TG1, ABCB4, OR12D2, OR11A1, OR14J1, OR5V1, OR12D3, OR10C1, TRIM27, LOC401242,
LOC100129636, ZNF311, OR2W1, OR2B3, LOC440434, OR2J3, SRCIN1, KRT37, LOC441242, KRTAP4-9, KRTAP4-1, KRTAP4-3, KRTAP4-2, KRTAP4-5, KRTAP4-4, KRTAP4-6, KRT10-AS1, CROT, KRT39, KRT12, KRT23, KRT20, KRT10, KRT28, SPDYE7P,
KRTAP3-1, KRTAP3-2, KRTAP3-3, KRT40, KRTAP1-5, EFHC2, PRKX, SBDSP1, CDC37L1, KRTAP9-2, KRTAP9-4, G6PC1, AARSD1, RND2, PTGES3L-AARSD1, VAT1, RPL27, IFI35, PTGES3L, NBR2, DMAC1, LASP1, KRT26, KRT25, KRT27,
KRT222, SMARCE1, GJD3, IGFBP4, EIF1, GAST, ZNF3, ZKSCAN1, ZSCAN21, AZGP1P1, AZGP1, MIR5692C2, CYP3A43, CYP3A4, LRRC3C, ZNF490, GSDMA, PSMD3, CSF3, KRT33A, ASNS, MGC72080, CALCR, C17orf78, DUSP14,
KRT32, KRT35, KRT36, KRT17, KRT42P, KRT16, KRT19, KRT15, KRT13, GLIS3-AS1, HAP1, LURAP1L, PDK4, PON2, ASB4, ZNF92, CFAP69, GUSBP2, ELAPOR2, DMTF1, OR2H1, ARHGAP23, RLN1, FKBP10, JUP,
P3H4, KRTAP9-1, KRTAP4-12, KRTAP4-8, ODAD4, KRTAP1-3, CLCN5, KRTAP4-7, TPST1, LINC00671, AOC4P, RUNDC1, TNS4, CCR7, COPS6, GPC2, PVRIG, TRAPPC14, CNPY4, GAL3ST4, CASTOR3P, STAG3, MBLAC1, MIR4658, LAMTOR4,
NR1D1, NT5C3B, KLHL10, KLHL11, PODXL, TINAG, LINC01012, ABT1, ZNF322, MLXIPL, TBL2, BCL7B, CDK6, HNF1B, DDX52, KRTAP9-8, LHX1, KRT14, KRT9, CNTD1, VPS25, WNK4, COA3, AOC2, BECN1,
RAMP2-AS1, AOC3, RAMP2, PSME3, USP22, FKBP6, FZD9, ZNF391, ZNF204P, ZNF184, TRIM50, VN1R10P, POM121L2, NSUN5, SEM1, MIR591, DLX5, DLX6, DLX6-AS1, SDHAF3, PON3, PON1, STAG3L3, YWHAEP7, ABCB1,
PRSS16, LOC541473, H4C9, H2BC11, H2BC12, H2AC12, H2AC11, MIR3143, NSUN5P2, ECHDC2, ZYG11A, ZNF165, ZSCAN12P1, OR2B6, GABBR1, HLA-F, UBD, ZNG1A, LOC554223, HCG4, MIR3654, ZKSCAN4, ZSCAN26, NKAPL, ZSCAN9,
TOB2P1, ZSCAN31, ZKSCAN3, SCAND3, GPX5, ZSCAN12, ZSCAN23, MAS1L, HLA-G, NCF1B, GTF2IRD2P1, SPDYE3, PRPS2, OR2B2, ADAMTSL1, BCOR, NKIRAS2, DNAJC7, CNP, ZNF385C, SSX6P, ZNF630, GHDC, WWC3, MID1,
LOC100270746, H3C12, H2BC17, H2AC17, ARSF, GTPBP10, SPATA6L, RARA, CDC6, KRT24, THRA, TOP2A, TAF6, RAPGEFL1, MED24, ACLY, TAC1, STAG3L1, TRIM74, TRIM73, CASTOR2, MIR490, VPS37D, METTL27, CLDN4,
CLDN3, ABHD11, BICDL3P, TMEM270, H3C8, H2BC10, LOC285819, HMGN4, HCG11, BTN1A1, H4C7, H4C6, H3C7, H2BC9, BTN2A2, BTN3A2, H2AC4, BTN2A3P, SYNRG, H2AC2P, SLC17A4, SLC17A1, MIR2909, GTF2IRD1, LIMK1,
LINC00974, LAT2, EIF4H, MIR590, MTPN, LUZP6, BTN3A3, CNTLN, PPP1R9A, NCF1C, LOC100506136, LINC01000, RUNDC3B, ZKSCAN8, ZSCAN16, UFSP1, SRRT, TRIP6, EPHB4, SLC12A9, PMS2P1, TFR2, PCOLCE, MOSPD3, ACTL6B,
SPACDR, MEPCE, PPP1R35, TSC22D4, NYAP1, ZCWPW1, GNB2, GIGYF1, POP7, PILRA, PILRB, EPO, MOG, ZFP57, H1-5, H2AC16, H3C10, LOC100131289, H2BC13, H2BC14, H2AC13, H2AC14, H4C11, GPX6, PGBD1,
H4C12, H2BC15, H2AC15, AUTS2, HSPB9, KAT2A, DHX58, KRTAP4-11, HCRT, KCNH4, STAT5B, H4C13, H3C11, RAB5C, PMS2P5, STAG3L2, WIPF2, MSL1, CASC3, AKT3, AKR1B1, STX1A, DNAJC30, MIR4284, ELN,
BUD23, RIPOR2, SH2B2, NSUN5P1, H4C8, BTN3A1, H1-2, H3C2, H4C2, H1-1, H4C1, H3C1, SLC17A2, TRIM38, H2BC1, H2AC1, AATF, SLC17A3, FAM180A, CMAHP, SCGN, BAZ1B, GTF2IRD2B, RCC1L, FLJ40288,
VGF, AP1S1, NAT16, SERPINE1, MIR4653, PLOD3, FIS1, ZNHIT1, MOGAT3, CLDN15, MUC12, TRIM56, ACHE, PMS2P3, SPDYE5, POM121C, SAP25, LRCH4, PCOLCE-AS1, FBXO24, IFITM4P, LINC01015, HGF, HSD17B1, NAGLU,
CNTNAP1, PLEKHH3, CCR10, TUBG2, PSMC3IP, COASY, MLX, TUBG1, EZH1, CAVIN1, LOC100289561, AP4M1, POM121, RFC2, MIR4285, SPDYE6, SNORD32B, OR2H2, PAXIP1-DT, HTR5A-AS1, BPGM, CYREN, TMEM140, AKR1B10, AKR1B15,
PUM3, VLDLR, KCNV2, CALD1, H1-3, SEMA3D, WDR91, STRA8, KRTAP9-3, STMP1, PTN, VLDLR-AS1, HLA-J, SAXO1, SLC25A13, MUC17, DHRS11, MRM1, PAXIP1, PAXIP1-AS2, AGFG2, HLA-F-AS1, GGNBP2, PIGW, GNAT3,
MYL10, YWHAG, SSC4D, MIR5010, RETREG3, STAT3, PCDH9, HFE, H1-6, H4C3, KRT33B, ZNHIT3, ARMC10, KLHDC10, CPA2, SSMEM1, RNA5SP244, TMEM209, MIR183, MIR182, MIR96, UBE2H, NRF1, KCP, LOC100130705,
ATP6V1F, SMKR1, GARIN1A, IRF5, CALU, OPN1SW, CCDC136, GTF2IRD2, NCF1, GTF2I, RNY4, CPA1, MIR335, MEST, CEP41, MESTIT1, CPA5, TSGA13, COPG2, MIR29A, MIR29B1, SLC35B4, CLIP2, HTR5A, AGBL3,
H3C6, VCX, KLF14, SLC13A4, SLC1A1, SLC24A2, MIR5707, CCL26, HIP1, GNAI1, KRABD3, ZNF467, SSPOP, HSPB1, MDH2, ATP6V0A1, NLGN4X, KRTAP1-1, MIR548AJ2, SEMA3C, STAT5A, ZP3, LINC00240, GALNT17, NAPEPLD,
RPL19P12, ZC3HC1, HILPDA, MIR93, MIR106B, MIR25, CPA4, RHBDD2, MIR4651, SNORA14A, TMEM120A, POR, TYW1B, STYXL1, ZNF786, ZNF425, ZNF398, INSIG1, H2BC4, H2AC6, DOCK8-AS1, LOC728743, RARRES2, REPIN1, LINC00996,
ZNF775, LRRC61, ZBED10P, CAPZA2, DUS4L, PRKAR2B, HBP1, MIR595, H2BC8, H2AC8, GIMAP8, GIMAP7, GIMAP4, LAMB1, GIMAP6, GIMAP1, GIMAP5, GIMAP1-GIMAP5, GIMAP2, ORAI2, TSPAN33, SMO, NFIB, LOC407835, TPI1P2,
TNPO3, DLD, CBLL1, SLC26A4-AS1, SCP2, LRRC17, CALN1, ZNF783, ZNF212, ZNF746, ZNF777, ZNF282, LOC100287704, RBM28, IMPDH1, PRRT4, MGC27345, CD36, SHH, CNPY1, KCNH2, ABCB8, ASIC3, SLC26A5, PMPCB,
PSMC2, LEP, GCC1, FSCN3, PAX4, ARF5, TMEM176A, TMEM176B, LINC02903, LRRC4, PRKAG2-AS1, MNX1, MNX1-AS1, DNAJB9, THAP5, GOLGA8B, C7orf33, SND1-IT1, CAMTA1, ACTR3C, TMUB1, GBX1, ASB10, PIK3CG, BCAP29,
BTN2A1, H4C4, H2BC6, H4C5, H3C4, H2BC7, H2AC7, PRKRIP1, LOC100630923, CCL24, LINC01003, FABP5P3, CCDC71L, STRIP2, CDK14, DNAJC2, FASTK, ZNF733P, ESYT2, OR2J2, LOC155060, MIR3907, CRYGN, WDR86-AS1, DGKI,
LINC01004, LHFPL3-AS2, LOC285889, RNF32, RNF32-DT, ZNF767P, TPK1, PIR, RHEB, AHCYL2, HCG9, EN2, MIR153-2, FREM1, MCM7, AOC1, WDR86, MIR129-1, MIR671, ABCF2, SMARCD3, CHPF2, MIR593, ZNF800, METTL2B,
NOM1, PDIA4, LHFPL3-AS1, UBE3C, XRCC2, PNPLA8, ZNF679, ACTR3B, GPR22, H1-4, ADAM22, LINC00244, FLNC, SLC26A4, KMT2E-AS1, EFCAB10, RINT1, AK3, FBXL13, CNOT4, DYNC1I1, PIR-FIGF, CLCN4, LMBR1, DMRT2,
CAV2, CAV1, POLR1HASP, NUB1, CDHR3, SEMA3A, MAGI2-AS2, MIR592, GALNT11, H3C3, H2BC3, ALG10, AGAP3, TADA2A, DMRT3, COG5, AXDND1, H2BC5, BRCA1, SLC26A3, SLC4A2, KMT2E, CHRM2, BNC2, RFX3,
TES, DYNC2I1, MIR1973, GYG2, NBDY, CDK5, LINC01061, ORC5, ARHGEF35, DNAJB6, CHCHD3, SMARCA5, GUSBP5, LOC349160, NOAZFP, IL15, LAMB4, DMRT1, LINC00689, RCL1, TMEM60, PHTF2, NUP205, SNHG8, NDST3,
SNORA24, CUL1, TRAM1L1, MAGI2-AS3, DPY19L2P2, GLDC, ATXN7L1, PCDH18, LRGUK, SYPL1, SHROOM4, ATG9B, UGT8, MIR577, SMIM43, ANXA5, PP12613, ELMOD2, UCP1, CLGN, LINC-PINT, GYPA, CUX1
